Organism: Saccharomyces cerevisiae S288C
Source: Gene Ontology annotations
Aspect: molecular function
Evidence codes: IBA biological aspect of ancestor; IEA electronic annotation; IMP mutant phenotype; ISA sequence alignment; RCA reviewed computational analysis

Genes annotated directly (2):
- CEM1 (fatty acid synthase CEM1): enables, IEA; IBA; RCA (part of fatty acid elongation; occurs in cytosol; has input hydron; has input acyl-[acyl-carrier protein]; has output acyl-carrier protein); RCA (part of fatty acid biosynthetic process; occurs in cytosol; has input hydron; has input information biomacromolecule; has output carbon dioxide); 7 more
- FAS2 (trifunctional fatty acid synthase subunit FAS2): enables, IMP PMID:1100391; IEA; RCA (part of fatty acid elongation; occurs in cytosol; has input hydron; has input acyl-[acyl-carrier protein]; has output acyl-carrier protein); RCA (part of fatty acid biosynthetic process; occurs in cytosol; has input hydron; has input information biomacromolecule; has output carbon dioxide); 6 more

GO term: 3-oxoacyl-[acyl-carrier-protein] synthase activity
Catalysis of the reaction: acyl-[acyl-carrier protein] + malonyl-[acyl-carrier protein] = 3-oxoacyl-[acyl-carrier protein] + CO2 + [acyl-carrier protein].
Identifier: GO:0004315
Synonyms: 3-oxoacyl-[acyl-carrier protein] synthase activity; 3-oxoacyl-ACP synthase activity; ketoacyl-ACP synthase activity
Parent terms: is a acyltransferase activity, transferring groups other than amino-acyl groups
